# hlh-6 (Helix-loop-helix protein 6)

Organism: Caenorhabditis elegans
Source: TFLink, small- and large-scale evidence

Targets (14):
sre-23 spd-5 ears-2 ajm-1 atad-3 gcy-33 cnk-1 eel-1 npp-6 chst-1 sms-3 mrps-28 nrde-2 spcs-3
